Organism: Xenopus tropicalis
Source: Alliance of Genome Resources disease annotations
Evidence codes: IEA electronic annotation

Associated genes (1):
- cox15 (cytochrome c oxidase assembly homolog COX15): implicated via orthology, IEA based on COX15 (Sce)

Further genes annotated to more specific terms (59):
gip, ncor1, vdr, tnfsf10, adra1d, ar, akt2, comt, LOC734139, akr1c2, ngfr, cyp19a1, ccnd2, adipoq, th, akr1c3, ncoa2, LOC116406435, adra1b, LOC116411652, fst, cd36l, cd36, LOC101733893, cyp1a1,
hmgcr, anxa1.3, capn10, pecam1, atp5f1b, XB5895996, bcl2, LOC100135405, amh, ccnd1, polg, adrb2, hsd17b7, LOC116408900, igf1, vegfb, gpx3, adra1a, star, pde4d, akr1c4, ngf, ccndx, anxa1, vegfa,
serpine1, nr3c2, LOC116411653, abca1, comt.2, cyp17a1, pgr, nr3c1, mmp2

Disease: ovarian dysfunction
An ovarian disease that is characterized by irregular or absent ovulation.
Identifier: DOID:1414
Parent terms: is a ovarian disease
Child terms with annotated genes: premature menopause (3); polycystic ovary syndrome (56)
